Organism: Homo sapiens
Source: miEAA, GO Annotations indirect mature

microRNAs (23):
hsa-miR-152-3p, hsa-miR-30b-5p, hsa-miR-1207-5p, hsa-miR-4306, hsa-miR-130b-3p, hsa-miR-4644, hsa-miR-6894-5p, hsa-miR-766-5p, hsa-miR-7847-3p, hsa-miR-5192, hsa-miR-335-5p, hsa-miR-505-3p, hsa-miR-148b-3p, hsa-miR-130a-3p, hsa-miR-4693-3p, hsa-miR-765, hsa-miR-3135b, hsa-miR-184, hsa-miR-5580-5p, hsa-miR-185-5p, hsa-miR-7154-3p, hsa-miR-128-3p, hsa-miR-30c-5p

microRNA set: positive regulation of macrophage colony-stimulating factor signaling pathway (GO:1902228)
